# ITP metabolic process

Organism: Danio rerio
Source: Gene Ontology annotations
Aspect: biological process
Evidence codes: IEA electronic annotation

The chemical reactions and pathways involving ITP, inosine triphosphate.

Genes annotated directly (1):
- ak3 (adenylate kinase 3): involved in, IEA

Identifier: GO:0046041
Synonyms: ITP metabolism
Parent terms: is a nucleoside triphosphate metabolic process; is a purine ribonucleotide metabolic process; is a purine ribonucleoside triphosphate metabolic process
